GO term: lactase activity
Species: Xenopus tropicalis
Database: Gene Ontology annotations
Description: Catalysis of the reaction: lactose + H2O = D-glucose + D-galactose.
Identifier: GO:0000016
Synonyms: lactose galactohydrolase activity
Parent terms: is a hydrolase activity, hydrolyzing O-glycosyl compounds
Aspect: molecular function
Evidence codes: IBA biological aspect of ancestor

Genes annotated directly (2):
- lct (lactase-phlorizin hydrolase): enables, IBA
- lct.2 (lactase, gene 2): enables, IBA
